GO term: proteasomal ubiquitin-independent protein catabolic process
Species: Mus musculus
Database: Gene Ontology annotations
Description: The chemical reactions and pathways resulting in the breakdown of a protein or peptide by hydrolysis of its peptide bonds that is mediated by the proteasome but do not involve ubiquitin.
Identifier: GO:0010499
Parent terms: is a proteasomal protein catabolic process
Aspect: biological process
Evidence codes: IBA biological aspect of ancestor; IDA direct assay; IEA electronic annotation; ISO sequence orthology; ISS sequence or structural similarity

Genes annotated directly (4):
- Psme4 (proteasome (prosome, macropain) activator subunit 4): involved in, IDA PMID:23706739; IBA
- Enc1 (ectodermal-neural cortex 1): involved in, ISS; IBA; IEA; ISO
- Midn (midnolin): involved in, ISO
- Nfe2l2 (nuclear factor, erythroid derived 2, like 2): involved in, ISS; IEA; ISO
